DDTL
Homo sapiens, miEAA, NPInter mature

microRNAs (10):
hsa-miR-4254, hsa-miR-1914-3p, hsa-miR-877-3p, hsa-miR-9-3p, hsa-miR-2861, hsa-miR-1226-3p, hsa-miR-1270, hsa-miR-3116, hsa-miR-620, hsa-miR-543
